Organism: Homo sapiens
Source: ChEA3 tissue library, other lower GI
Content: genes co-expressed with the factor in samples of this tissue

Co-expressed genes (300):
CWC25, SPRYD4, SFSWAP, EIF5B, NRDE2, SNX22, UPF2, MTDH, CLPTM1L, PI4KB, ZRSR2, FAM133B, RNPC3, C5AR2, RBM22P2, RASEF, TRAPPC5, EMX2, FBXL18, CACNG8, TMEM156, DOCK8-AS1, LARP1B, TRAPPC2, GIGYF2,
AHI1, RASGRP3, PUS1, YTHDC1, SYF2, NSRP1, SCRG1, DYNC1I2, DNAAF1, MRPL41, GATD1, AC110926.4, ZBTB8A, C15orf40, POLR1C, METAP2, ORC6, DNAJC7, CEP104, SHOX, TIMM50, RP11-331G2.6, SMARCA4, XPNPEP3, AIRIM,
RP11-570L14.1, BRD3, LDLRAD2, ZNF556, DDX51, PMS2P1, KIF6, MPLKIP, SNRNP27, WDR70, MEMO1, CLBA1, INO80B, PRXL2C, HNRNPM, SGO2, CD200, AAK1, CHST12, ZNF382, HMGB1P39, C12orf43, CA5A, MAPK9, SOX4,
PIDD1, HMGB1P5, DRAXIN, RPL32P3, GTF2F1, BTBD7P1, GFOD2, DYNC2I1, RSBN1L, POLR2J3, MTCO2P22, FTLP14, BNIPL, CMTM7, CICP27, AP1M1, TRIM72, SLC35E3, LIN52, SLC27A5, ID1, EMC3-AS1, GADD45GIP1, ATP5ME, CACNA1A,
RAB13, EPS8L1, TMEM192, STAG3L2, PDAP1, TCF25, DNMT1, CIRSR, NHERF2, MGC2752, PORCN, POLR1G, FTLP6, SNRNP35, NDUFV3, DISP2, CDK11A, CSF2RA, HEPACAM, ERICH1, NARF, PRR22, TRUB2, ATAD3C, NKAP,
TBCA, RMND5B, PFDN1, ZNF554, EIF2S2, METTL2B, PLIN5, DHFR2, OPA3, SPATA33, E2F3P2, CIMIP5, BORCS8, KCNK6, FBXO48, SFI1, TUBGCP2, KNOP1, SDCCAG8, KLK11, RP11-566K19.12, RIPPLY3, PCBD2, GPAA1P2, SELENOS,
CCDC174, TMA7, ARHGAP8, TBCCD1, MESD, CMB9-22P13.1, ABCF1, TTYH1, RAD51C, STAG3L3, TSLIG3C, P2RY11, TMEM213, GNB5, ATP5F1D, U2AF1L4, DENND6B, MMACHC, LTBR, NUBPL, SPACA9, ZNF716, IFT54, CYP3A43, YIPF4,
AC073065.3, GBP1P1, FAM110D, TNFRSF9, RP11-34P13.15, TCF23, NMT2, PRRG3, ZNF688, EFNA4, TRNAU1AP, TBX6, CWF19L2, TMPRSS11BNL, P2RX5-TAX1BP3, TMCO1, CABYR, EIF4E2, COQ4, PDCD11, TPPP3, NANOG, ZNF620, ORAI2, C17orf75,
AFMID, NUDT17, AP5S1, MITD1, HYAL2, SH2D3A, IHO1, CBX3, RBM34, CNR2, FRMPD1, ZDHHC24, BRD4, AS3MT, PSMG3, SYAP1, ZNF821, AC025335.1, ANKRD11, DHODH, TRIM73, DMC1, GNPTG, SWSAP1, U47924.6,
DDX27, VPS35L, HSPBP1, TRIM16L, AZU1, UQCRQ, PPP2R3C, TAF1D, WHAMM, OST4, ZNF396, EIF3J, C1orf35, ZMYND8, RP11-286N22.8, SURF6, MIF, CCR4, PEX26, RP11-229P13.2, HEBP2, USHBP1, ARHGEF39, TLCD2, NMT1,
VMAC, PNKP, VPS53, HINFP, RP11-346I3.2, PET100, GEMIN6, NDUFA3, HINT3, AL353898.1, CFAP97D1, PHACTR4, TRMT10B, RDH13, TMEM216, FBXO27, HSPA4L, PGBD4, EGFL8, RP11-111M22.2, AC069542.1, SPPL2B, DALRD3, PHKG1, ECI1,
IFT38, MTCO3P22, GDPGP1, DDX46, ZBTB8B, ODAPH, AC074019.2, MPHOSPH8, FUT1, METTL21A, PPP5D1P, PNPT1, ARB2A, ZC3H12D, HS3ST1, CTRC, CARS2, CFAP276, CDHR4, LIN28A, KIF22, MT-ND3, DRG2, FRG1HP, SYTL1

Transcription factor: ZNF835 (zinc finger protein 835)
